Organism: Homo sapiens
Source: Enrichr library Rummagene kinases
Set type: gene sets mined from supplementary tables of open-access papers
Resource: https://rummagene.com/

Genes (11):
- CDKN2A (cyclin dependent kinase inhibitor 2A)
- FBXW7 (F-box and WD repeat domain containing 7)
- GNA11 (G protein subunit alpha 11)
- HRAS (HRas proto-oncogene, GTPase)
- KDR (kinase insert domain receptor)
- KRAS (KRas proto-oncogene, GTPase)
- MSH2 (mutS homolog 2)
- NOTCH1 (notch receptor 1)
- PIK3CB (phosphatidylinositol-4,5-bisphosphate 3-kinase catalytic subunit beta)
- PTPN11 (protein tyrosine phosphatase non-receptor type 11)
- SETD2 (SET domain containing 2, histone lysine methyltransferase)

Gene list: PMC9385964-Table2.docx-0-AKT2 AKT2
Study: PMC9385964
